# estazolam

Organism: Homo sapiens
Source: DSigDB
Evidence: approved drug, PubChem bioassay activity

Targets (16):
- GABRB1 (gamma-aminobutyric acid type A receptor subunit beta1)
- GABRD (gamma-aminobutyric acid type A receptor subunit delta)
- GABRA5 (gamma-aminobutyric acid type A receptor subunit alpha5)
- GABRG3 (gamma-aminobutyric acid type A receptor subunit gamma3)
- GABRA3 (gamma-aminobutyric acid type A receptor subunit alpha3)
- GABRA6 (gamma-aminobutyric acid type A receptor subunit alpha6)
- GABRA4 (gamma-aminobutyric acid type A receptor subunit alpha4)
- GABRQ (gamma-aminobutyric acid type A receptor subunit theta)
- GABRB2 (gamma-aminobutyric acid type A receptor subunit beta2)
- GABRG1 (gamma-aminobutyric acid type A receptor subunit gamma1)
- GABRP (gamma-aminobutyric acid type A receptor subunit pi)
- GABRA2 (gamma-aminobutyric acid type A receptor subunit alpha2)
- GABRA1 (gamma-aminobutyric acid type A receptor subunit alpha1)
- GABRB3 (gamma-aminobutyric acid type A receptor subunit beta3)
- GABRG2 (gamma-aminobutyric acid type A receptor subunit gamma2)
- GABRE (gamma-aminobutyric acid type A receptor subunit epsilon)
